Organism: Homo sapiens
Source: DGIdb

Targets (4):
- DRD2 (dopamine receptor D2): agonist; GuideToPharmacology
- HTR7 (5-hydroxytryptamine receptor 7): agonist; GuideToPharmacology
- HTR2A (5-hydroxytryptamine receptor 2A): agonist; GuideToPharmacology
- HTR1A (5-hydroxytryptamine receptor 1A): agonist; GuideToPharmacology

Compound: LP-44
